Compound: JAK3 Inhibitor VI
Species: Homo sapiens
Database: DSigDB
Evidence: kinase inhibitor profiling, RBC panel

Targets (55):
- AURKB (aurora kinase B): 8.5% of control activity at 0.5uM
- CAMKK2 (calcium/calmodulin dependent protein kinase kinase 2): 10.11% of control activity at 0.5uM
- CDK1 (cyclin dependent kinase 1): 6.82% of control activity at 0.5uM; 8.97% of control activity at 0.5uM
- CDK2 (cyclin dependent kinase 2): 2.1% of control activity at 0.5uM; 14.48% of control activity at 0.5uM
- CDK4 (cyclin dependent kinase 4): 13.97% of control activity at 0.5uM
- CDK5 (cyclin dependent kinase 5): 3.2% of control activity at 0.5uM; 1.54% of control activity at 0.5uM
- CDK6 (cyclin dependent kinase 6): 6.34% of control activity at 0.5uM; 12.17% of control activity at 0.5uM
- CHEK1 (checkpoint kinase 1): 5.97% of control activity at 0.5uM
- CLK1 (CDC like kinase 1): 4.07% of control activity at 0.5uM
- CLK2 (CDC like kinase 2): 0.33% of control activity at 0.5uM
- CLK4 (CDC like kinase 4): 8.92% of control activity at 0.5uM
- DYRK1A (dual specificity tyrosine phosphorylation regulated kinase 1A): 5.06% of control activity at 0.5uM
- DYRK1B (dual specificity tyrosine phosphorylation regulated kinase 1B): 5.0% of control activity at 0.5uM
- DYRK2 (dual specificity tyrosine phosphorylation regulated kinase 2): 3.11% of control activity at 0.5uM
- FLT3 (fms related receptor tyrosine kinase 3): 1.61% of control activity at 0.5uM
- FLT4 (fms related receptor tyrosine kinase 4): 5.12% of control activity at 0.5uM
- GSK3A (glycogen synthase kinase 3 alpha): 11.3% of control activity at 0.5uM
- IKBKE (inhibitor of nuclear factor kappa B kinase subunit epsilon): 14.86% of control activity at 0.5uM
- IRAK1 (interleukin 1 receptor associated kinase 1): 14.45% of control activity at 0.5uM
- IRAK4 (interleukin 1 receptor associated kinase 4): 8.32% of control activity at 0.5uM
- JAK3 (Janus kinase 3): 4.79% of control activity at 0.5uM
- LRRK2 (leucine rich repeat kinase 2): 6.23% of control activity at 0.5uM
- MAP3K11 (mitogen-activated protein kinase kinase kinase 11): 8.73% of control activity at 0.5uM
- MAP3K7 (mitogen-activated protein kinase kinase kinase 7): 9.69% of control activity at 0.5uM
- MAP4K2 (mitogen-activated protein kinase kinase kinase kinase 2): 4.84% of control activity at 0.5uM
- MAP4K4 (mitogen-activated protein kinase kinase kinase kinase 4): 0.63% of control activity at 0.5uM
- MAP4K5 (mitogen-activated protein kinase kinase kinase kinase 5): 6.03% of control activity at 0.5uM
- MARK1 (microtubule affinity regulating kinase 1): 3.26% of control activity at 0.5uM
- MARK2 (microtubule affinity regulating kinase 2): 3.25% of control activity at 0.5uM
- MARK3 (microtubule affinity regulating kinase 3): 3.87% of control activity at 0.5uM
- MARK4 (microtubule affinity regulating kinase 4): 1.56% of control activity at 0.5uM
- MELK (maternal embryonic leucine zipper kinase): 4.63% of control activity at 0.5uM
- MINK1 (misshapen like kinase 1): 1.72% of control activity at 0.5uM
- MUSK (muscle associated receptor tyrosine kinase): 6.09% of control activity at 0.5uM
- MYLK2 (myosin light chain kinase 2): 5.85% of control activity at 0.5uM
- NTRK1 (neurotrophic receptor tyrosine kinase 1): 8.96% of control activity at 0.5uM
- NTRK2 (neurotrophic receptor tyrosine kinase 2): 7.65% of control activity at 0.5uM
- NTRK3 (neurotrophic receptor tyrosine kinase 3): 2.64% of control activity at 0.5uM
- NUAK1 (NUAK family kinase 1): 5.27% of control activity at 0.5uM
- PHKG1 (phosphorylase kinase catalytic subunit gamma 1): 9.56% of control activity at 0.5uM
- PIM3 (Pim-3 proto-oncogene, serine/threonine kinase): 7.61% of control activity at 0.5uM
- PKN1 (protein kinase N1): 14.38% of control activity at 0.5uM
- PRKD1 (protein kinase D1): 2.07% of control activity at 0.5uM
- PRKD2 (protein kinase D2): 2.2% of control activity at 0.5uM
- PRKD3 (protein kinase D3): 1.85% of control activity at 0.5uM
- PRKG2 (protein kinase cGMP-dependent 2): 2.21% of control activity at 0.5uM
- RPS6KA1 (ribosomal protein S6 kinase A1): 0.91% of control activity at 0.5uM
- RPS6KA2 (ribosomal protein S6 kinase A2): 7.21% of control activity at 0.5uM
- RPS6KA6 (ribosomal protein S6 kinase A6): 10.77% of control activity at 0.5uM
- STK17A (serine/threonine kinase 17a): 5.2% of control activity at 0.5uM
- STK3 (serine/threonine kinase 3): 2.72% of control activity at 0.5uM
- STK33 (serine/threonine kinase 33): 14.96% of control activity at 0.5uM
- STK4 (serine/threonine kinase 4): 4.24% of control activity at 0.5uM
- TBK1 (TANK binding kinase 1): 4.45% of control activity at 0.5uM
- ULK1 (unc-51 like autophagy activating kinase 1): 11.54% of control activity at 0.5uM
